# NCOR1

Organism: Homo sapiens
Source: Harmonizome dataset Pathway Commons Protein-Protein Interactions
Set type: interacting protein
Association: protein-protein associations from low-throughput or high-throughput protein-protein interaction data
Measurement: association by data aggregation

nuclear receptor corepressor 1. This gene encodes a protein that mediates ligand-independent transcription repression of thyroid-hormone and retinoic-acid receptors by promoting chromatin condensation and preventing access of the transcription machinery. It is part of a complex which also includes histone deacetylases and transcriptional regulators similar to the yeast protein Sin3p. This gene is located between the Charcot-Marie-Tooth and Smith-Magenis syndrome critical regions on chromosome 17. Alternate splicing results in multiple transcript variants. Pseudogenes of this gene are found on chromosomes 17 and 20.[provided by RefSeq, Jun 2010] (NCBI Entrez Gene Database, 9611)

Genes (1337):
ABCA1, ABCA9, ABCB1, ABCC5, ABCF1, ABCF3, ABL1, ABRA, ACACA, ACACB, ACIN1, ACTB, ACTC1, ACTL6A, ACTN2, ACTR1A, ACTR2, ADAMTS20, ADNP, AFG2A, AFG2B, AGK, AGPAT1, AHNAK, AHNAK2,
AIFM2, AJAP1, AKAP8, AKT1, ALPK3, ALYREF, AMBRA1, ANAPC1, ANAPC10, ANAPC2, ANAPC7, ANKRD11, ANKRD12, ANLN, ANXA11, ANXA2, ANXA7, AP1B1, AP3B1, AP4B1, APBB1IP, API5, APPL1, AQR, AR,
ARAP1, ARCN1, ARF4, ARF5, ARFGAP1, ARFGEF2, ARFIP1, ARG1, ARGLU1, ARHGEF1, ARHGEF2, ARID1A, ARID4B, ARID5B, ARL1, ARL8B, ASF1A, ASH2L, ATAD3C, ATM, ATP5F1C, ATP5PO, ATP6V1D, ATR, ATRX,
ATXN1, ATXN1L, ATXN3, AURKA, AURKB, B2M, BABAM1, BACH1, BAG1, BAHCC1, BAZ1A, BAZ1B, BCAS2, BCL6, BCL7C, BCLAF1, BET1, BICRA, BID, BLM, BPTF, BRD10, BRD2, BRD4, BRD7,
BRD8, BRIX1, BRWD1, BTAF1, BUB1, BUB1B, BUB3, BZW1, BZW2, C1D, C1orf35, C4A, CACNA1G, CAD, CALCOCO2, CALD1, CAMSAP3, CAND1, CAPG, CAPZA1, CARD10, CAVIN3, CBFA2T2, CBFA2T3, CBFB,
CBX3, CCDC59, CCM2L, CCNB1, CCNT1, CCT2, CCT3, CCT4, CCT5, CCT6A, CCT7, CCT8, CDC16, CDC20, CDC23, CDC26, CDC27, CDC42, CDC42EP1, CDC5L, CDC73, CDK1, CDK12, CDK2, CDK3,
CDK5RAP2, CDK9, CDKN1A, CDKN2AIP, CDV3, CEBPB, CELF2, CENPV, CEP170, CEP55, CFAP91, CFL1, CHAF1A, CHAF1B, CHD1, CHD1L, CHD3, CHD4, CHD7, CHD8, CHEK1, CHERP, CHUK, CKAP4, CKAP5,
CLASP1, CLEC11A, CLINT1, CLK1, CLP1, CLSTN1, CNOT1, CNOT10, CNOT11, CNOT12, CNOT2, CNOT3, CNOT4, CNTN5, COA5, COL1A1, COPA, COPB1, COPB2, COPG1, COPG2, COPS2, COPS3, COPS5, COPS6,
CORO2A, COX5B, CPNE3, CPSF1, CPSF2, CPSF3, CPSF4, CPSF6, CPSF7, CREB1, CREBBP, CROCC, CSE1L, CSF1, CSK, CSMD2, CSNK2A1, CSTB, CSTF3, CTBP1, CTNNA1, CTNND1, CTPS1, CTR9, CTTN,
CUL1, CUL2, CUL5, CWC15, CXADR, CYBA, CYP2U1, DACH1, DACT1, DAP3, DAZAP1, DCAF11, DCTN1, DCTN2, DDB1, DDX1, DDX17, DDX19A, DDX19B, DDX20, DDX21, DDX23, DDX24, DDX39A, DDX39B,
DDX3X, DDX41, DDX42, DDX46, DDX47, DDX5, DDX51, DDX6, DENND3, DENND6B, DEPDC7, DES, DHX15, DHX30, DHX58, DHX8, DHX9, DIAPH1, DIAPH3, DIDO1, DIP2B, DIRAS2, DMAP1, DNAH8, DNAJA1,
DNAJA2, DNAJB12, DNAJB2, DNAJC13, DNAJC9, DNM1L, DNM2, DOCK1, DOCK2, DOCK5, DOCK8, DPF2, DPM1, DRG1, DSP, DTYMK, DUSP15, DYNC1H1, DYNC1LI1, DYNC1LI2, DYNLL2, DYNLRB1, DZIP3, E2F4, E2F5,
E2F6, EBNA1BP2, ECT2, EDC4, EEF1A1, EEFSEC, EFTUD2, EHD1, EHD4, EHHADH, EHMT1, EHMT2, EIF2B4, EIF2D, EIF2S1, EIF2S2, EIF2S3, EIF3B, EIF3E, EIF3G, EIF3H, EIF3I, EIF3L, EIF4A1, EIF4A2,
EIF4A3, EIF4G2, EIF4H, EIF5B, ELAVL1, ELF2, ELFN1, ELOB, ELOC, ELP1, EMD, ENAH, ENO1, EP300, EP400, EPB41L3, EPC1, EPPK1, EPS8L2, ERAL1, ERBB4, ERBIN, ERCC1, ERCC6L, ERP44,
ESR1, ESR2, ESS2, ETF1, ETS1, ETS2, ETV3, ETV6, EWSR1, EXOC1, EXOC2, EXOC3, EXOC4, EXOC5, EXOC7, EXOSC1, EXOSC10, EXOSC4, EXOSC6, FAF1, FAF2, FAM117B, FANCD2, FANCI, FANCM,
FASN, FASTKD1, FEN1, FERMT1, FERMT3, FHOD1, FIP1L1, FIS1, FLNA, FLYWCH1, FN1, FOSL2, FOXC2, FRMD6, FRMPD4, FTH1, FUBP1, FUS, FYTTD1, FZD10, FZR1, G3BP2, GABRR1, GAPDH, GATAD2A,
GATAD2B, GCN1, GEMIN4, GEMIN5, GEMIN6, GFAP, GFPT1, GIPC1, GMPS, GNA14, GNAS, GNB3, GNL3L, GOLGA4, GOLGB1, GPR158, GPS2, GSDME, GSK3B, GSPT1, GSTP1, GTF2B, GTF2I, GTF3C1, GTF3C2,
GTF3C3, GTF3C4, GTF3C5, GTPBP1, GTPBP4, GTSE1, GULP1, H1-1, H1-3, H2AC1, H2AC12, H2AC13, H2AC14, H2AC19, H2AC20, H2AC21, H2AC25, H2AC4, H2AC6, H2AC7, H2AZ1, H2BC1, H2BC11, H2BC12, H2BC13,
H2BC14, H2BC15, H2BC17, H2BC18, H2BC21, H2BC26, H2BC3, H2BC5, H2BC7, H2BC9, H3-3A, H3C15, H3C2, H4C6, HADHB, HAUS7, HBS1L, HCFC2, HDAC1, HDAC2, HDAC3, HDAC4, HDAC5, HDAC7, HDAC9,
HDLBP, HELLS, HESX1, HEY1, HEY2, HIC2, HIKESHI, HIP1R, HIRA, HK1, HLTF, HMGB1, HMGXB4, HMMR, HNF4A, HNRNPA0, HNRNPA1, HNRNPA2B1, HNRNPA3, HNRNPAB, HNRNPC, HNRNPD, HNRNPF, HNRNPH1, HNRNPK,
HNRNPM, HNRNPR, HNRNPU, HOXA10, HOXA9, HOXB5, HOXB9, HOXC8, HOXC9, HSBP1, HSD17B4, HSP90AA1, HSP90AB1, HSP90B1, HSPA12A, HSPA4, HSPA5, HSPA6, HSPA8, HSPB1, HSPD1, HTATSF1, HTT, HUWE1, IER3IP1,
IGF2BP2, IK, IL16, IL1B, IL25, ILF2, ILF3, ILK, IMMT, INSM1, INTS1, INTS12, INTS13, INTS3, INTS6, INTS8, IPO5, IPO7, IPO9, IQGAP1, IRF5, ITGAL, ITPK1, JUN, KALRN,
KANK2, KANSL1, KARS1, KCNG3, KDM1A, KDM4A, KDM5B, KDM5C, KHDRBS1, KIAA0319, KIF11, KIF12, KIF20B, KIF21A, KIF27, KIF2C, KIF4A, KIFBP, KLF10, KLF16, KMT2A, KMT2D, KNL1, KPNA1, KPNA2,
KPNB1, KTI12, L3MBTL1, LAS1L, LBX2, LCN12, LDHB, LDLRAP1, LENG1, LENG9, LGALS1, LGALS7B, LIMS1, LIN37, LIN52, LIN54, LIN9, LMNA, LMO7, LOX, LRP1B, LRRC1, LRRC40, LRRC47, LRWD1,
LSM14A, LSM2, LUC7L2, LUZP1, LYZ, MACF1, MAD1L1, MAGEB10, MAGED1, MAGED2, MAGEE2, MAGI1, MAP1A, MAP2K2, MAP2K3, MAP2K4, MAP2K7, MAP3K1, MAP3K5, MAP3K7, MAP7, MAP7D1, MAP7D2, MAPK6, MARCKS,
MARK2, MAST4, MATN4, MATR3, MAX, MAZ, MBD3, MCF2L2, MCM4, MCTP2, MDN1, MECP2, MED12, MED12L, MED16, MED17, MED30, MED4, MED8, MEF2C, MELK, METTL13, MFHAS1, MGA, MIB1,
MIDEAS, MKI67, MLH1, MLKL, MORF4L1, MORF4L2, MPP2, MRE11, MRGBP, MRPL14, MRPS15, MRPS17, MRPS2, MRPS22, MRPS27, MRPS31, MRPS35, MRPS6, MRTFA, MSANTD4, MSH2, MSH6, MSX1, MTA2, MTA3,
MTREX, MTRF1, MUC3A, MUC5AC, MVP, MYB, MYBBP1A, MYBL1, MYBL2, MYC, MYH10, MYH9, MYL12A, MYL6, MYLK2, MYO15B, MYO18A, MYO1D, MYOD1, MZT2B, NACA, NACC1, NAIP, NAT10, NAV3,
NBN, NCAPD2, NCAPG, NCAPH, NCOA1, NCOA3, NCOR2, NDC80, NEFM, NELFB, NELFCD, NELFE, NF1, NFE2L2, NFIC, NFIL3, NFKB1, NFKB2, NFKBIA, NIBAN2, NIPBL, NOLC1, NOMO2, NONO, NPC1L1,
NPM1, NPR1, NPTX2, NR1D1, NR1D2, NR1H2, NR1H3, NR1H4, NR1I2, NR2C2, NR2E3, NR2F2, NR2F6, NR3C1, NR6A1, NRDC, NRG1, NRIP1, NSF, NSFL1C, NSUN5, NUCLEOLIN, NUDC, NUDT21, NUF2,
NUP107, NUP153, NUP155, NUP37, NUP50, NUP93, NUP98, OBSCN, OLA1, OPHN1, ORC2, ORC3, OTUD4, OXSR1, PABPC1, PABPC5, PABPN1, PADI2, PAK1, PAK4, PALD1, PARK7, PARP1, PARP4, PARVA,
PARVB, PAXIP1, PBRM1, PCBP1, PCBP2, PCF11, PCNT, PDAP1, PDCD2, PDCD6, PDCD6IP, PDCD7, PDHA2, PDLIM4, PDLIM7, PDS5B, PELO, PELP1, PFDN2, PFKM, PFKP, PGD, PGR, PHB1, PHB2,
PHF20, PHF6, PHGDH, PIAS1, PICALM, PIK3R4, PITX2, PKM, PKN2, PKP3, PLA2G4A, PLA2G7, PLEC, PLEKHH1, PLK1, PLOD2, PLRG1, PLS3, PML, PNN, POGZ, POLD1, POLE, POLG, POLR1C,
POLR2A, POLR2E, POLR3A, POLR3D, POLR3E, POP4, POU1F1, PPA2, PPARA, PPARD, PPARG, PPFIA1, PPIL1, PPIP5K2, PPM1D, PPP1CA, PPP1CB, PPP1CC, PPP2R1A, PPP2R1B, PPP2R2A, PPP2R3B, PRAM1, PRC1, PRCC,
PRDX5, PREX2, PRG4, PRKACA, PRKAG1, PRKAR1B, PRKCA, PRKDC, PRMT1, PRP4K, PRPF19, PRPF3, PRPF31, PRPF40A, PRPF6, PRPF8, PRR11, PRRC2A, PSMA3, PSMC1, PSMC2, PSMC3, PSMC4, PSMC5, PSMC6,
PSMD1, PSMD11, PSMD12, PSMD13, PSMD2, PSMD3, PSTPIP2, PTBP1, PTBP2, PTBP3, PTCD3, PTMA, PUF60, PUM1, PUM2, PURA, PWP1, QPCTL, RAB10, RAB11FIP5, RAB1A, RAB23, RAB8B, RABAC1, RAC3,
RACGAP1, RAD18, RAD21, RAD50, RAE1, RAG1, RALGAPA1, RALY, RAN, RANBP2, RANGAP1, RARA, RARG, RAVER1, RBBP4, RBBP5, RBBP7, RBFA, RBFOX2, RBL1, RBL2, RBM10, RBM14, RBM15, RBM17,
RBM39, RBM4, RBM45, RBM7, RBMX, RBPJ, RCBTB1, RCOR1, RCOR3, RECQL, RER1, REST, RFC2, RFC3, RFC4, RFC5, RFX1, RFX5, RFX7, RIF1, RIMS2, RING1, RIOK1, RNF130, RNF17,
RNF2, RNF32-DT, RNF7, RNPC3, ROCK2, RPL11, RPL12, RPL13, RPL19, RPL22, RPL23A, RPL24, RPL26L1, RPL3, RPL30, RPL31, RPL35A, RPL36, RPL36AL, RPL38, RPL4, RPL7A, RPL8, RPLP0, RPLP0P6,
RPLP2, RPP30, RPRD1A, RPRD2, RPS10, RPS11, RPS13, RPS14, RPS16, RPS18, RPS19, RPS19BP1, RPS2, RPS20, RPS21, RPS25, RPS27, RPS27L, RPS28, RPS3, RPS4X, RPS6KA4, RPS6KB2, RPS7, RREB1,
RRM1, RRP1B, RTCB, RUNX1, RUNX1T1, RUNX2, RUVBL1, RUVBL2, RXRA, RXRB, SACK1D, SACS, SAFB, SAFB2, SAMD9L, SAP30, SART1, SBNO2, SCAF8, SCRIB, SCYL2, SDF4, SDHA, SEC11C, SEC16A,
SEC23A, SEC23B, SEC24B, SEC24C, SEC31B, SEH1L, SENP3, SEPTIN7, SEPTIN9, SERPINE1, SERPINH1, SETX, SF1, SF3A1, SF3A2, SF3A3, SF3B1, SF3B2, SF3B3, SF3B4, SF3B5, SFI1, SFN, SFPQ, SGO2,
SH3RF1, SHANK2, SHC1, SHE, SHOC2, SHROOM3, SIN3A, SIPA1L3, SIRT1, SKA3, SKI, SKIL, SLC1A2, SLC25A10, SLC4A2, SMAD2, SMAD3, SMAD4, SMARCA2, SMARCA4, SMARCA5, SMARCAD1, SMARCB1, SMARCC1, SMARCC2,
SMARCD1, SMARCE1, SMC1A, SMC2, SMC3, SMC4, SMC6, SMCHD1, SMN2, SMTN, SMYD4, SNAP29, SNAPC4, SND1, SNRNP200, SNRNP35, SNRNP40, SNRNP70, SNRPA, SNRPA1, SNRPB2, SNRPD1, SNRPD2, SNRPD3, SNRPE,
SNRPF, SNUPN, SNW1, SNX12, SNX19, SNX2, SNX3, SOX2, SP1, SPATA31H1, SPEN, SPTAN1, SPTBN1, SQOR, SQSTM1, SRCAP, SREK1, SRI, SRP19, SRP54, SRP68, SRP72, SRP9, SRRM1, SRRM2,
SRSF1, SRSF11, SRSF2, SRSF3, SRSF4, SRSF5, SRSF6, SRSF7, SSBP1, SSRP1, SSUH2, ST6GALNAC6, STAB1, STAG1, STAG2, STAT3, STAU1, STK24, SUCLG1, SUCLG2, SUGT1, SUMO1, SUMO2, SUPT16H, SUPV3L1,
SYMPK, SYNCRIP, SYNE1, TAB2, TAF12, TAF15, TAF2, TAF5L, TAF6, TAF9, TANC2, TAOK1, TARDBP, TBL1X, TBL1XR1, TBL2, TBL3, TCF12, TCF3, TCP1, TDG, TENM2, TERF2, TEX2, TF,
TFCP2, TFDP1, TFDP2, THAP1, THAP7, THOC1, THOC2, THRA, THRAP3, THRB, TIA1, TIAL1, TIMM44, TLN1, TLN2, TMED10, TMEM131L, TMOD3, TMPO, TMPRSS11A, TNFAIP2, TNFRSF18, TNPO1, TNPO2, TNR,
TNRC6C, TNS2, TOPBP1, TOX4, TP53, TPH1, TPP1, TPR, TPX2, TRABD2A, TRAK1, TRAP1, TRIM21, TRIM24, TRIM28, TRIM33, TRIP11, TRIP12, TRIP13, TRMT1L, TRPM1, TRRAP, TRUB1, TSG101, TTK,
TUBA1A, TUBA1C, TUBA3E, TUBA4A, TUBB, TUBB1, TUBB3, TUBB4B, TUBB6, TUBG1, TUBGCP2, TUBGCP3, TUBGCP4, TUFM, TULP3, TWF1, TXN, TXNRD2, U2AF1, U2AF2, U2SURP, UBA1, UBA5, UBA52, UBC,
UBE2I, UBE2M, UBE2N, UBE2Q1, UBE2S, UBL4A, UBN1, UBTF, UCHL5, UMPS, UNC45A, UPF1, UPF2, UQCRFS1, USO1, USP10, USP24, USP36, USP39, USP48, UTP14A, VASP, VAT1, VDR, VIM,
VPS33A, VPS33B, VPS36, VPS51, VRK1, WAPL, WDFY3, WDR18, WDR33, WDR41, WDR48, WDR5, WIPF1, WIZ, WRNIP1, XKRX, XPO1, XPO5, XPO6, XRCC6, XRN2, XYLT1, YAF2, YBX3, YEATS4,
YIPF1, YKT6, YLPM1, YTHDC2, YWHAB, YWHAE, YWHAG, YWHAH, YWHAQ, YWHAZ, YY1, ZBTB16, ZBTB18, ZBTB33, ZBTB40, ZBTB6, ZBTB7A, ZBTB7C, ZC3H18, ZC3H7B, ZC3HAV1, ZC3HC1, ZFHX3, ZMAT5, ZMYM3,
ZMYND11, ZNF106, ZNF326, ZNF354B, ZNF541, ZNF586, ZNF638, ZNF703, ZNF740, ZNF768, ZNHIT3, ZZEF1

Link: http://www.ncbi.nlm.nih.gov/gene/9611
